meiotic centromere clustering
Nakaseomyces glabratus CBS 138, Gene Ontology annotations

The process by which centromeres/kinetochores attach to and migrate along microtubules to become localized to clusters at the spindle pole body during a meiotic prometaphase I.

Identifier: GO:1990571
Synonyms: centromere clustering during meiosis; homologous chromosome movement towards spindle pole in meiosis I prometaphase
Parent terms: is a meiotic chromosome movement towards spindle pole; is a chromosome organization involved in meiotic cell cycle; is a centromere clustering
Aspect: biological process
Evidence codes: IEA electronic annotation

Genes annotated directly: acts upstream of or within, IEA (4):
CAGL0J11638g, CAGL0M07898g, KAR3, CAGL0D02684g
